HAO1 messenger RNA (HAO1 mRNA)
Therapeutic Target Database, clinical trial target

Gene: HAO1
Synonyms: HAOX1; Glycolate oxidase; GOX
Class: mRNA target
EC number: EC 1.1.3.15
Function: Has 2-hydroxyacid oxidase activity. Most active on the 2-carbon substrate glycolate, but is also active on 2-hydroxy fatty acids, with high activity towards 2-hydroxy palmitate and 2-hydroxy octanoate.

Drugs by highest clinical status
Approved: Lumasiran
